Organism: Homo sapiens
Source: DSigDB
Evidence: kinase inhibitor profiling, MRC panel

Targets (3):
- AURKB (aurora kinase B): 14.0% of control activity at 1.00uM
- CSNK1D (casein kinase 1 delta): 15.0% of control activity at 1.00uM
- MELK (maternal embryonic leucine zipper kinase): 14.0% of control activity at 1.00uM

Compound: SP600125 (JNK Inhibitor II, SAPK Inhibitor II)
